# malignant renovascular hypertension

Organism: Homo sapiens
Source: Rat Genome Database disease ontology annotations
Evidence codes: ISO sequence orthology

Genes annotated directly (3):
- NHERF1 (NHERF family PDZ scaffold protein 1): treatment, ISO PMID:23402556
- PRKG2 (protein kinase cGMP-dependent 2): treatment, ISO PMID:23402556
- SLC9A3 (solute carrier family 9 member A3): treatment, ISO PMID:23402556; ISO PMID:24622516

Identifier: DOID:13730
Parent terms: is a malignant hypertensive renal disease; is a malignant secondary hypertension
